Gene set: hsa-miR-591
Species: Homo sapiens
Database: Enrichr library TargetScan microRNA 2017
Set type: predicted targets of a microRNA
Resource: http://www.targetscan.org/

Genes (1831):
A1CF, A4GNT, AAK1, AASS, ABCA1, ABCA4, ABCA5, ABCB8, ABCC3, ABCC5, ABCD1, ABHD2, ABLIM1, ABLIM2, ACAP2, ACBD5, ACP1, ACSL6, ACSS1, ACTC1, ACTN2, ACVR2A, ADAM22, ADAM28, ADAMTS3,
ADAMTS5, ADAMTS9, ADAMTSL4, ADAR, ADCK1, ADCY5, ADCYAP1R1, ADD1, ADGRF4, ADGRF5, ADIPOR1, ADO, AFF2, AGBL4, AGO1, AHCYL1, AICDA, AK1, AK4, AK5, AKAP1, AKIRIN1, AKNA, AKR1C4, ALCAM,
ALDH3A2, ALG10, ALG10B, ALG6, ALKBH1, ALKBH7, ALOX15, ALOX15B, AMOT, ANAPC16, ANAPC2, ANGPTL1, ANGPTL3, ANKH, ANKRD12, ANKRD13C, ANKRD50, ANKRD52, ANO6, ANTXR2, AOC3, AP1B1, AP1G1, AP1S2, APBA1,
APEX2, APH1B, API5, APIP, APOBEC3C, APOBEC3D, APOBEC3F, APOL1, APOLD1, APOOL, AQP1, AREL1, ARF1, ARFGAP2, ARGFX, ARHGAP12, ARHGAP20, ARHGAP35, ARHGEF11, ARHGEF17, ARHGEF25, ARHGEF3, ARHGEF33, ARHGEF38, ARHGEF39,
ARID5B, ARIH2, ARK2C, ARL3, ARL4A, ARL4C, ARL6IP5, ARL8B, ARMH3, ARNT2, ARRB1, ARRDC4, ART4, ASB15, ASB5, ASB7, ASPH, ASPRV1, ASTN1, ATAD1, ATAD2, ATF7, ATG10, ATG12, ATM,
ATMIN, ATP10D, ATP1A2, ATP1A4, ATP1B2, ATP2B1, ATP2B2, ATP2C1, ATP2C2, ATP5MF-PTCD1, ATP6V1C1, ATP7B, ATP8A1, ATPSCKMT, ATRN, ATRNL1, ATRX, B3GALNT2, B3GALT4, B3GALT5, B3GAT3, B3GNT2, B3GNT5, B4GALNT1, BACH2,
BAG5, BARX2, BBS1, BBS12, BCAS4, BCL2L11, BCLAF1, BEND4, BIRC6, BIVM, BLMH, BMAL1, BMERB1, BMF, BMP2, BMP8A, BNC2, BOD1, BORCS7, BPIFB4, BPNT2, BRCA2, BRCC3, BSN, BTBD1,
BTBD9, BTG1, BTG2, BTRC, C10orf105, C11orf68, C11orf91, C16orf46, C18orf63, C19orf44, C1orf116, C1orf159, C1orf162, C1orf21, C1RL, C20orf202, C20orf203, C21orf91, C2orf68, C3orf70, C5orf24, C5orf63, C8orf33, C9orf152, CA10,
CAAP1, CAB39L, CABLES2, CACNA1C, CACNA1E, CACNA2D4, CACNG3, CALML4, CALN1, CALU, CAMK2D, CANT1, CAPZA1, CARD10, CARD14, CARD8, CARHSP1, CARINH, CASK, CASKIN1, CASP2, CASP3, CASQ2, CAVIN1, CBFB,
CBX5, CCDC169, CCDC174, CCDC190, CCDC3, CCDC43, CCDC69, CCDC93, CCDC9B, CCER1, CCND2, CCNDBP1, CCNG2, CCNJ, CCNL1, CCNQP1, CCNT2, CCP110, CCPG1, CD1D, CD24, CD300LG, CD34, CD38, CD3E,
CD44, CD47, CD93, CDADC1, CDC23, CDC25A, CDC50B, CDC73, CDCA8, CDH6, CDK13, CDK9, CDKL2, CDNF, CDO1, CEACAM8, CEBPG, CEMIP, CENPK, CENPO, CERT1, CFAP263, CFAP97, CFHR3, CFL2,
CFLAR, CGN, CGNL1, CHCHD4, CHD2, CHD9, CHIC1, CHL1, CHM, CHMP2B, CHMP4B, CHMP5, CHRNB1, CHRNB2, CHST11, CHST6, CHURC1, CIPC, CKAP2L, CLASP1, CLASP2, CLCN5, CLCN6, CLEC16A, CLHC1,
CLIC2, CLIP3, CLLU1, CLMB, CLN8, CLPX, CLSTN1, CLYBL, CMBL, CMIP, CNDP2, CNGB3, CNKSR1, CNKSR2, CNKSR3, CNOT6, CNOT6L, CNOT8, CNP, CNTLN, CNTN2, COA4, COG3, COG4, COG5,
COG6, COL21A1, COL4A4, COL6A6, COMMD9, COPG2, CORO2A, COX15, CPLX2, CPNE3, CPPED1, CPT1A, CREBBP, CREBZF, CRHR2, CRIP3, CRKL, CRTC1, CS, CSF2, CSRNP2, CTCF, CTDSPL, CTNNA3, CTSC,
CTU1, CUEDC1, CUL3, CUL5, CXCL10, CXCL12, CXCR2, CXCR3, CYBB, CYBRD1, CYCS, CYCSP5, CYP27B1, CYP2U1, CYP3A7, CYTH3, DAGLA, DAGLB, DAPK1, DAPP1, DCAF11, DCAF12L1, DCAF7, DCAF8, DCP2,
DCUN1D1, DCUN1D2, DCUN1D5, DDAH1, DDHD1, DDX21, DDX24, DECR2, DEF8, DENND11, DENND2B, DENND4B, DENND6A, DEPP1, DFFA, DGAT1, DGKD, DGKG, DHRS13, DHX29, DHX8, DIDO1, DISC1, DISP2, DLD,
DLEU7, DLG1, DLGAP1, DLGAP2, DMAC1, DMBT1, DMTF1, DNAAF10, DNAAF6, DNAJC15, DNAJC16, DNAJC18, DNAJC3, DNAL1, DNASE2, DNM1L, DOCK10, DOCK3, DOK6, DPCD, DPH6, DPT, DPY19L2, DPY19L4, DPYSL5,
DRC3, DRC8, DRP2, DSG4, DSTYK, DTNA, DTNB, DTX4, DUSP16, DUSP19, DUSP4, DYNAP, DZIP3, E2F2, ECE2, EDARADD, EEIG2, EFNA1, EGR3, EHF, EHHADH, EIF2S1, EIF4E3, ELAPOR2, ELF3,
ELK4, ELL2, ELMO1, ELOC, ELOVL4, EMCN, EMD, EML1, EML4, EML5, EMP1, EMP2, ENAH, ENOSF1, ENTPD1, ENTREP3, EPB41L4B, EPB41L5, EPCIP, EPG5, EPHA1, EPHA8, EPHB2, EPM2A, EPM2AIP1,
ERAP2, ERC1, ERCC4, EREG, ERLIN1, ERLIN2, ERMP1, ESRRG, ESYT1, ETV1, EXOC5, EXOC8, EXOG, EXPH5, F11R, F13A1, F7, F9, FABP3, FAM110B, FAM111A, FAM167A, FAM180A, FAM186B, FAM219B,
FAM229B, FAM9A, FANCC, FASTKD2, FBP2, FBRSL1, FBXL12, FBXL18, FBXL4, FBXO11, FBXO21, FBXO28, FBXO32, FBXO45, FBXW2, FCF1, FEM1C, FGD4, FGD6, FGF2, FGF23, FGF5, FGFR1OP2, FHIP2A, FIBIN,
FKBP1A, FKBP5, FKBP7, FKRP, FLT4, FLYWCH1, FMN1, FMN2, FMNL3, FMO5, FOLR1, FOXA1, FOXD1, FOXH1, FOXP4, FOXRED2, FPR2, FRAS1, FRY, FSTL4, FUCA1, FUT2, FUT9, FYCO1, FZD3,
FZD4, G2E3, GAB1, GAB3, GAB4, GABBR1, GABRA2, GABRB2, GALNT10, GALNT13, GALNT15, GALNT16, GALNT2, GALNT7, GALR1, GANAB, GASK1A, GBP6, GCNT1, GCSAM, GDAP1, GDF11, GEN1, GID8, GJA3,
GK, GLDN, GLG1, GLRA3, GLRB, GLUD1, GLUD2, GLYAT, GLYR1, GNAI3, GNAO1, GNL1, GOSR1, GOSR2, GPAT4, GPR107, GPR12, GPR137B, GPR155, GPR26, GPR85, GPR88, GPRC5A, GRAMD2A, GRID1,
GRID2IP, GRIN2A, GRIN2C, GRIN2D, GRM3, GRM5, GRSF1, GSE1, GSKIP, GSPT1, GSTM1, GSTM2, GSTM3, GTF3C5, GTPBP10, GTPBP2, GUCA2B, GUCY1A1, GULP1, GYG2, H2AJ, H2BC18, HADH, HAPSTR1, HBEGF,
HCN1, HCN4, HDAC4, HDDC3, HEATR6, HECTD3, HECTD4, HEG1, HEMK2, HERC6, HES2, HGS, HGSNAT, HHIPL1, HIF3A, HIP1, HIPK2, HK2, HLA-DOA, HLCS, HMCN1, HMG20A, HMGA2, HMGB3, HNF1A,
HNF4G, HNRNPU, HNRNPUL2, HOXC8, HP1BP3, HPCAL4, HPSE, HR, HS6ST1, HSDL1, HSP90AA1, HSPA12A, HSPB2, HTR5A, HTR7, HTRA2, HUNK, HYAL1, HYCC1, HYCC2, IBA57, ID1, IDH3B, IFITM10, IGF2,
IGFBP4, IGSF9B, IKBIP, IKZF1, IL10RA, IL17RA, IL17REL, IL1RAP, IL23R, IL33R, IL7, INIP, INKA2, INO80D, INPP5E, INPP5K, INSIG1, INSM1, IPO8, IPPK, IQSEC1, IRAK1, IRF2BP2, IRS1, IRS4,
IST1, ISY1, ISY1-RAB43, ISYNA1, ITGA10, ITGA9, ITIH4, ITIH6, ITSN1, IYD, JADE2, JAK3, JAKMIP3, JRK, JUN, KANK2, KANK4, KAT14, KAT2B, KAT6A, KATNAL1, KAZN, KCNE3, KCNH1, KCNH4,
KCNJ10, KCNJ11, KCNK13, KCNK15, KCNK2, KCNK5, KCNK6, KCNMA1, KCNN2, KCNN4, KCNQ3, KCNS1, KCTD8, KDF1, KDM2A, KDM7A, KDR, KIAA0040, KIAA0513, KIAA0930, KIAA1143, KIAA1210, KIAA1671, KIDINS220, KIF1B,
KIF21B, KIF5C, KITLG, KLF12, KLF13, KLF3, KLF4, KLF6, KLHDC10, KLHL11, KLHL2, KLHL21, KLHL23, KLHL42, KLHL5, KLK13, KLK2, KLK7, KPNB1, KRAS, KREMEN1, KRT33B, KRT37, KRT86, KRTAP9-2,
KRTAP9-4, KRTAP9-8, KRTAP9-9, LASP1, LCE2D, LDLRAD3, LDLRAD4, LECT2, LENG8, LHX1, LIAT1, LIFR, LILRA6, LIMCH1, LINC01600, LINC02908, LMAN1, LMNTD1, LMTK2, LNPK, LOX, LOXL3, LOXL4, LPP, LRATD2,
LRCH1, LRCH2, LRP11, LRP1B, LRP2BP, LRP4, LRP8, LRRC19, LRRC20, LRRC27, LRRC34, LRRC59, LRRN4, LSAMP, LSG1, LSM14A, LSM14B, LSS, LST1, LUZP2, LY9, LYRM2, LYRM7, MAFB, MAFG,
MAGEA9, MAGEA9B, MAGEB3, MAN1A1, MAN2B2, MAP2, MAP3K2, MAP3K21, MAP3K7CL, MAP4K4, MAP7D2, MAPK10, MAPK11, MAPK4, MAPKAP1, MARCHF2, MARCHF4, MARCHF8, MAST4, MATN1, MATN2, MAVS, MBD2, MBD4, MBD5,
MBLAC2, MBNL3, MCFD2, MCOLN2, MCTS1, MCUR1, MDM4, MEAK7, MECP2, MED12L, MED13, MED14, MED29, MEF2A, MEGF11, MEIS2, MEP1A, MET, METTL1, METTL23, METTL8, MEX3B, MEX3C, MFAP4, MFF,
MFN2, MGLL, MGRN1, MIB1, MICAL3, MICALL1, MID1, MIEF1, MIER1, MIER3, MIR646HG, MITF, MKLN1, MKNK2, MLH3, MLLT6, MMAA, MMD2, MMP13, MMP16, MMRN2, MMS22L, MN1, MOB1B, MOB3A,
MOBP, MOCS1, MOG, MOSPD2, MOXD1, MPC2, MPEG1, MPP2, MPP7, MPRIP, MPZ, MRAP2, MRE11, MRFAP1L1, MRM2, MRPL30, MRPL49, MRPS25, MS4A7, MSRB3, MSTO1, MTAP, MTFR1, MTHFR, MTMR7,
MTMR8, MTPAP, MTSS1, MTUS2, MVB12B, MVK, MYD88, MYLIP, MYNN, MYO1H, MYO5B, MYOC, MYOCD, MYOM1, MZF1, N4BP2L1, N4BP2L2, NADK, NAIP, NANOS1, NAP1L1, NAP1L5, NCBP3, NCKIPSD, NCOA4,
NCOA7, NDFIP1, NDST1, NDUFA5, NDUFA6, NDUFAF2, NDUFAF4, NDUFC2, NECAB1, NEDD4L, NEGR1, NEK6, NELL2, NEURL1, NEURL1B, NF1, NF2, NFASC, NFATC3, NFIA, NFKBIZ, NFX1, NHLRC3, NLE1, NLN,
NLRP4, NMNAT2, NODAL, NOS1AP, NOX5, NPAP1, NPFFR2, NPNT, NPR3, NPTXR, NPY1R, NR2C1, NRG2, NRK, NRN1, NSD1, NSD2, NSD3, NSL1, NT5DC1, NT5DC3, NTN1, NTRK2, NUCKS1, NUDCD3,
NUDT16, NUDT4, NUFIP1, NUFIP2, NUP98, NUS1, NUTM2D, NWD1, NXPH2, OAS2, OAS3, ODAPH, OGFOD3, OLFM1, OLFML2A, OLIG2, OPA1, OPRK1, OR7A5, OSBPL10, OSBPL6, OSBPL8, OSBPL9, OTUB2, OTUD6B,
OTULIN, OTULINL, OXCT1, OXGR1, OXNAD1, P2RX1, P2RY13, P3H2, P4HB, PABPC4L, PADI4, PAFAH2, PAG1, PALM2AKAP2, PALS1, PAPOLA, PAPPA, PARD6G, PARPBP, PARVA, PATJ, PAWR, PAX2, PAX5, PAXBP1,
PCDH11X, PCDH11Y, PCDH15, PCDH19, PCDH7, PCDHA9, PCDHB6, PCGF3, PCGF5, PCSK2, PCSK9, PDCL, PDE10A, PDE11A, PDE1B, PDE4D, PDE5A, PDGFD, PDHA2, PDIA4, PDIK1L, PDK1, PDK3, PDLIM2, PDLIM3,
PDLIM5, PDPK1, PECAM1, PELI1, PELI2, PERP, PEX26, PEX5, PEX5L, PFKFB4, PFKM, PFN2, PGAP1, PGGT1B, PGM3, PGPEP1, PHACTR2, PHC2, PHKA2, PHKG2, PHLDA1, PIANP, PIGF, PIGK, PIK3R1,
PIK3R5, PIM2, PIP4K2B, PITPNB, PKD2, PKMYT1, PKNOX1, PKNOX2, PLA2G4F, PLCB1, PLCB4, PLCL1, PLEKHA3, PLEKHG1, PLEKHG4B, PLEKHM1, PLLP, PLPP3, PLPP5, PLS3, PLSCR3, PMPCB, PNCK, PNMA8A, PNPLA3,
PNRC2, PODXL, POLE3, POLI, POLR3A, POU2F1, POU3F2, PPARGC1A, PPBP, PPCS, PPHLN1, PPIE, PPIF, PPM1A, PPM1E, PPM1H, PPME1, PPP1R12A, PPP1R12B, PPP1R13B, PPP1R16B, PPP1R3C, PPP1R9A, PPP2R1A, PPP2R5B,
PPP3CB, PRDM11, PRDM12, PRICKLE1, PRKAA2, PRKAB2, PRKCA, PRKCQ, PRKN, PRLR, PRMT3, PRMT9, PRNP, PROK1, PROM1, PROSER3, PRR14L, PRR19, PRR27, PRR29, PRR5L, PRRC1, PRRC2B, PRSS16, PRUNE2,
PSG1, PSMB9, PTBP2, PTCD1, PTCD3, PTCH1, PTCHD1, PTCHD4, PTGER4, PTGFR, PTGR3, PTPN11, PTPN12, PTPN18, PTPRE, PTPRO, PTPRT, PURA, PXDC1, PXDN, QKI, RAB11FIP5, RAB13, RAB14, RAB17,
RAB1A, RAB27B, RAB2A, RAB31, RAB33B, RAB3B, RAB3GAP2, RAB3IP, RAB43, RAB5A, RAB8A, RAB8B, RABIF, RAD18, RAD21, RAD50, RAD51B, RAG1, RALA, RALGAPB, RANBP10, RANBP3L, RANBP9, RAPGEFL1, RASA3,
RASGEF1C, RASGRP3, RASSF2, RASSF8, RBBP4, RBM17, RBM18, RBM20, RBM23, RBM4, RBM47, RBMS3, RBPMS, RC3H1, RCC1, RCCD1, RDH11, RDH13, REEP3, REEP6, RELA, REM2, RET, REXO4, RFXANK,
RGS18, RGS5, RHBDF2, RHOC, RIC1, RIC8B, RIMKLB, RIMOC1, RIMS3, RIMS4, RIOK2, RIPK1, RLIG1, RLIM, RNF125, RNF126, RNF14, RNF169, RNF180, RNF217, RNGTT, ROR2, RPP30, RPS27A, RPS6KA2,
RPS6KA4, RRAD, RRAS2, RREB1, RRM2B, RRN3, RRP1B, RSAD1, RSF1, RSPH4A, RSPO4, RTF1, RTL5, RUFY3, RUNDC3B, RUNX1, RUNX2, RYR2, S100P, S1PR4, SACK1H, SALL2, SAMD12, SAMD9, SANBR,
SAP30L, SARM1, SARS2, SASH3, SATB1, SAXO6, SBF1, SBF2, SCAI, SCAMP5, SCARB2, SCN3A, SCN5A, SCN7A, SCNN1G, SCP2, SCRN3, SCYL2, SDC3, SDK1, SEC14L6, SEC16A, SEC23IP, SEC61A1, SELENOI,
SELPLG, SEMA3C, SENP1, SEPTIN6, SERAC1, SERBP1, SESTD1, SETBP1, SETD5, SF3A3, SF3B3, SFMBT2, SFXN1, SGCD, SGMS1, SGSH, SH3D19, SH3GL1, SH3PXD2A, SH3RF1, SH3TC2, SHC2, SHISA6, SHISA9, SHROOM3,
SIGLEC6, SIK3, SIN3A, SIRPA, SIRPB1, SIRPB2, SIRPG, SIRT3, SLAIN2, SLAMF8, SLC10A2, SLC12A6, SLC12A7, SLC13A1, SLC13A5, SLC14A1, SLC15A2, SLC15A4, SLC16A12, SLC16A6, SLC17A4, SLC17A8, SLC1A2, SLC1A3, SLC22A12,
SLC23A1, SLC24A4, SLC25A11, SLC25A13, SLC25A15, SLC25A17, SLC25A23, SLC25A24, SLC25A53, SLC29A3, SLC2A8, SLC30A9, SLC31A2, SLC35B4, SLC35E2A, SLC35E2B, SLC35F1, SLC38A10, SLC38A12, SLC38A4, SLC39A1, SLC39A10, SLC39A3, SLC41A1, SLC4A10,
SLC5A1, SLC5A7, SLC6A1, SLC6A4, SLC7A14, SLC7A6, SLCO3A1, SLFN11, SLFN13, SLITRK2, SLITRK3, SLITRK4, SLN, SMAD4, SMC5, SMCR8, SMG9, SMIM12, SMIM15, SMPD4, SNRK, SNRPD1, SNTB1, SNW1, SNX1,
SNX11, SNX33, SNX6, SOCS3, SOCS4, SORBS2, SORCS2, SORD, SOS1, SOX14, SOX21, SOX9, SPAG6, SPARC, SPAST, SPATA18, SPATA6, SPCS2, SPG21, SPIN1, SPNS2, SPOCD1, SPPL2B, SPRED1, SPRING1,
SPRR2G, SPTLC2, SREBF2, SREK1, SRF, SRR, SRSF10, SRSF6, SRXN1, SS18L1, SSH2, SSR1, SSX2IP, ST6GAL2, ST6GALNAC1, ST8SIA1, ST8SIA2, ST8SIA3, STAMBP, STARD7, STIMATE, STIP1, STK4, STMN3, STN1,
STX17, STXBP1, STXBP4, SUFU, SUPT7L, SUSD4, SUSD6, SV2B, SWAP70, SYN2, SYNE2, SYNE4, SYNGR1, SYNGR3, SYNM, SYNPO2, SYNPR, SYT11, SYT7, SYTL4, SYTL5, TAB3, TACR3, TADA2B, TAF1C,
TAF2, TAF5L, TAGLN2, TAGLN3, TAOK1, TBC1D12, TBC1D20, TBC1D24, TBC1D9, TBCD, TBCEL, TBL1X, TBX15, TCF12, TCF24, TCF4, TCF7, TCF7L1, TCL1A, TCN2, TECPR2, TECRL, TENT5B, TESK2, TESMIN,
TEX12, TEX22, TEX261, TEX56P, TFCP2, TFDP2, TFRC, TG, TGFA, TGFBR1, TGOLN2, TGS1, THAP6, THBS2, THEM4, THSD7A, THY1, TIAL1, TICRR, TJP1, TLCD2, TLN2, TLX2, TMC8, TMCC3,
TMCO1, TMED1, TMEM109, TMEM120B, TMEM132A, TMEM135, TMEM140, TMEM164, TMEM167B, TMEM168, TMEM201, TMEM202, TMEM215, TMEM229B, TMEM236, TMEM245, TMEM248, TMEM250, TMEM260, TMEM263, TMEM37, TMEM50A, TMEM52B, TMEM63A, TMEM63C,
TMPPE, TMPRSS11BNL, TMPRSS13, TMPRSS2, TMPRSS4, TMTC1, TMTC3, TMUB2, TMX1, TMX3, TNFAIP3, TNFSF15, TNFSF4, TNNI1, TNPO2, TNRC6B, TNS4, TOM1L2, TOMM40L, TOR1B, TOR4A, TP53INP1, TPPP, TPRX1, TRAF3,
TRAK1, TRAM1, TRANK1, TRAPPC4, TRDMT1, TRIL, TRIM10, TRIM13, TRIM2, TRIM29, TRIM35, TRIM40, TRIM44, TRIM55, TRIM58, TRIM65, TRIM9, TRIP13, TRMT61A, TRPA1, TRPC5, TRPC6, TRPS1, TRPV1, TRUB1,
TSC1, TSLP, TSN, TSPAN11, TSPAN14, TSPAN3, TSPAN6, TSPY1, TSPY2, TSPY3, TSPY4, TSPYL5, TTC14, TTC19, TTPA, TTYH2, TUB, TUBB2A, TUBB2B, TULP4, TXLNG, TXNDC5, TXNL4A, TXNRD2, TYW5,
U2SURP, UACA, UAP1L1, UBA3, UBA52, UBAP2, UBASH3A, UBE2O, UBE2QL1, UBIAD1, UBL3, UBL7, UBN1, UBN2, UBOX5, UBTF, UBXN10, UCHL5, UGT1A1, UGT1A10, UGT1A3, UGT1A4, UGT1A5, UGT1A6, UGT1A7,
UGT1A8, UGT1A9, UGT3A1, UHMK1, UMPS, UNC13C, UNC5C, UNC5D, UQCC6, UQCRB, URB1, URB2, USP45, USP46, USP51, VAMP4, VANGL1, VANGL2, VAPA, VAT1, VDR, VPS26A, VPS26C, VPS35, VPS37A,
VPS39, VPS41, VSIG10, VSX2, VTI1A, WARS1, WASHC2C, WDCP, WDFY3, WDR26, WDR35, WDR43, WEE2, WIPI2, WSCD1, WSCD2, WWTR1, XPNPEP1, XPNPEP2, XPNPEP3, XPO4, XPO5, XPR1, XYLB, XYLT1,
YIPF6, YKT6, YOD1, YPEL1, YTHDC1, ZBED11, ZBED4, ZBTB14, ZBTB2, ZBTB37, ZBTB40, ZBTB41, ZBTB44, ZC3H12B, ZC3H12C, ZC3H12D, ZC3H13, ZC3H15, ZCCHC24, ZDHHC17, ZDHHC22, ZDHHC3, ZEB1, ZER1, ZFAND5,
ZFP14, ZFP82, ZFR2, ZFX, ZFYVE9, ZKSCAN1, ZKSCAN5, ZMAT3, ZMYM2, ZMYND11, ZMYND8, ZNF100, ZNF106, ZNF112, ZNF146, ZNF177, ZNF195, ZNF208, ZNF254, ZNF260, ZNF264, ZNF268, ZNF273, ZNF277, ZNF280B,
ZNF282, ZNF292, ZNF317, ZNF322, ZNF33A, ZNF33B, ZNF341, ZNF345, ZNF365, ZNF385A, ZNF407, ZNF417, ZNF440, ZNF471, ZNF488, ZNF497, ZNF510, ZNF529, ZNF559-ZNF177, ZNF561, ZNF562, ZNF572, ZNF585A, ZNF587, ZNF592,
ZNF621, ZNF626, ZNF629, ZNF641, ZNF652, ZNF654, ZNF662, ZNF672, ZNF678, ZNF681, ZNF69, ZNF70, ZNF709, ZNF714, ZNF716, ZNF75A, ZNF764, ZNF776, ZNF81, ZNF831, ZNF84, ZNF865, ZNF880, ZNF91, ZNRF1,
ZNRF3, ZP4, ZXDA, ZXDB, ZXDC, ZYX
